Compound: cccp
Species: Homo sapiens
Database: DSigDB
Evidence: PubChem bioassay activity

Targets (9):
- CYP19A1 (cytochrome P450 family 19 subfamily A member 1): Potency 2.7306 uM
- NR1H4 (nuclear receptor subfamily 1 group H member 4)
- MAPT (microtubule associated protein tau): Potency 4.4668 uM
- TSHR (thyroid stimulating hormone receptor): Potency 0.631 uM
- PPARD (peroxisome proliferator activated receptor delta)
- AR (androgen receptor): Potency 1.9331 uM
- CYP3A4 (cytochrome P450 family 3 subfamily A member 4): Potency 1.2589 uM
- HSPB1 (heat shock protein family B (small) member 1): Ratio Potency (uM) 1.94938 uM
- ESR1 (estrogen receptor 1): Potency 0.6917 uM; Ratio Potency (uM) 1.09622 uM; ER Potency (uM) 1.47772 uM; Potency 2.169 uM
